TG(16:0/22:1(13Z)/22:2(13Z,16Z))
Homo sapiens, Harmonizome dataset HMDB Metabolites of Enzymes

Link: http://www.hmdb.ca/metabolites/HMDB44211
Set type: metabolite
Association: protein-metabolite associations by manual literature curation
Measurement: association by literature curation

Genes (34):
- APOC3 (apolipoprotein C3)
- CES1 (carboxylesterase 1)
- CETP (cholesteryl ester transfer protein)
- LPL (lipoprotein lipase)
- APOA4 (apolipoprotein A4)
- PNLIPRP1 (pancreatic lipase related protein 1)
- PNLIPRP2 (pancreatic lipase related protein 2 (gene/pseudogene))
- P4HB (prolyl 4-hydroxylase subunit beta)
- PNLIP (pancreatic lipase)
- LIPG (lipase G, endothelial type)
- CPT2 (carnitine palmitoyltransferase 2)
- MOGAT1 (monoacylglycerol O-acyltransferase 1)
- CPT1B (carnitine palmitoyltransferase 1B)
- CEL (carboxyl ester lipase)
- MGLL (monoglyceride lipase)
- PNPLA3 (patatin like domain 3, 1-acylglycerol-3-phosphate O-acyltransferase)
- MOGAT3 (monoacylglycerol O-acyltransferase 3)
- LIPC (lipase C, hepatic type)
- MOGAT2 (monoacylglycerol O-acyltransferase 2)
- LIPE (lipase E, hormone sensitive type)
- APOB (apolipoprotein B)
- PNPLA4 (patatin like domain 4, phospholipase and triacylglycerol lipase)
- APOA5 (apolipoprotein A5)
- SLC27A1 (solute carrier family 27 member 1)
- DGAT1 (diacylglycerol O-acyltransferase 1)
- LIPF (lipase F, gastric type)
- CD36 (CD36 molecule (CD36 blood group))
- CPT1A (carnitine palmitoyltransferase 1A)
- APOE (apolipoprotein E)
- PLB1 (phospholipase B1)
- APOA1 (apolipoprotein A1)
- LIPA (lipase A, lysosomal acid type)
- DGAT2 (diacylglycerol O-acyltransferase 2)
- MTTP (microsomal triglyceride transfer protein)
